Organism: Homo sapiens
Source: miEAA, miRPathDB WikiPathways mature

microRNAs (7):
hsa-miR-6865-3p hsa-miR-155-5p hsa-miR-223-3p hsa-miR-146a-5p hsa-miR-143-3p hsa-miR-203a-3p hsa-miR-3200-5p

microRNA set: Cells and Molecules involved in local acute inflammatory response
